microRNA set: hsa circ 0092340
Species: Homo sapiens
Database: miEAA, NPInter mature

microRNAs (1):
hsa-miR-1253
